ISL2 (ISL LIM homeobox 2)
Homo sapiens, ChEA3 tissue library, cervix

Content: genes co-expressed with the factor in samples of this tissue

Co-expressed genes (300):
RNF126 NICOL1 DRD4 RP11-80H5.5 HEY2 ATP6V0C RTN4R ZNF296 MLF2 EFNA2 TLX3 SOX18 CBFA2T3 OTX1 BARX1 NHLH1 RTN4RL2 CBX8 CTU1 LRFN1 POMGNT2 FAM174C PEMT NRGN NR2F6
CTXN1 PVRIG2P AC112497.1 NME4 DDX54 CCNO CPLX1 NKX2-8 MRPS34 MNX1 RPRM GAL3ST2 MMP15 DLX2 SNCG AL034550.1 FOXO6 MIF ZIC2 USP2 GRINA CXXC1 NKX2-1 EMC6 DLX3
CBX4 SDF2L1 MCAT RP1-169K13.3 GADD45GIP1 IRX3 ADM5 ADAMTSL5 ZNF628 CACNG3 GDPD3 TEAD4 ZNF777 TUFM GET3 MRPL4 PRR7 IMPDH1 SERPINH1 SAP25 PDXP CACNB2 ITPKA SLC25A22 KLF18
NR1H2 FAM171A2 ZNRF2P1 AC006011.4 PELP1 CCDC137 SOX12 AKT1S1 CITED2 SLC6A19 MRPL23 ASS1P12 POLRMTP1 HOXC13 HOXC6 CCDC116 C6orf136 LAGE3 AMH GBX2 TMUB1 LRRC26 ALKBH7 TMEM160 MRPL41
NDUFB10 RP11-342M3.2 PLPPR2 SLC25A39 UBE2M ENTREP3 ATN1 RTL8A RHOV WBP2 CCDC102A RTN4RL1 ALG3 RPS15 TESC EXOSC4 CLPTM1 RAB5C RPL36 RBPMS2 STUB1 ZNF579 TESK1 ZGLP1 CCDC124
CDC34 P2RY11 AC145212.2 TMEM151B CDR2L INPP5J MPV17L2 IQSEC2 POLDIP3 ABCC11 HPD PRRX2 B4GALT3 SGCA SIX5 PIK3R2 ORAI1 C19orf81 RP5-1061H20.3 CALY CHCHD6 MRPS2 C19orf53 KCNQ4 U2AF2
CARM1 LMAN2 DAGLA PES1 PLIN4 CCDC107 MEF2B METTL26 BORCS6 LYPD3 RP11-174O3.1 CSAG4 PEX14 GSK3A DNAAF5 UBE2O MRPL34 CLPP PHB1 MON1A HCN2 HOXC9 PFN1 SLC25A6 AC129492.1
S1PR5 TRAP1 NKD2 CDKN2A AC003006.7 ARHGDIA CCER2 FAM78A FBXL16 ATP5MF-PTCD1 IDH3G POLR2L PHF23 GDF1 SLC39A3 TMEM147 GALR3 FOXL2 CCDC166 UBTF RP11-540D14.8 GFY CTD-2410N18.5 BRINP3 LTBR
FOXA1 PNKD AC009299.5 AMHR2 BPIFB4 C19orf73 RITA1 AC068134.10 RTL8C CBX2 FGFRL1 TSR3 VKORC1 RNF220 RNASEK ANKRD13B TRIM6-TRIM34 RP11-831H9.11 MAPK4 DHRSX DDX23 BCL9 COX5B GJD3 CH507-9B2.2
MYL11 CHKB-CPT1B SELENOO RANBP3 RP11-313M3.1 TUSC2 REEP6 BTN1A1 MAGEB6 IRX5 KRTAP5-1 PLK1 SCYL1 FIZ1 REPIN1 GRAMD1A GRIN2D PTBP1 UBQLN4P1 DUSP8 MRPS26 CTRL LLNLR-304A6.2 PAFAH1B3 PIERCE1
MAP1S LY6E PDF IGSF8 ZNF837 DDX41 ZNF593 ATG4D RP11-425L10.1 ETV2 ERF TOMM40 PPAN PFDN6 GPX4 LZTS2 MRPL12 OAF EHMT2 MICB ZBED1 RNF44 AC009065.1 WBP11 CEBPA
RRP9 NME2 DNMT3L FRAT2 PCGF2 BSG SH2B2 CTDNEP1 SYT7 TMCC2 PGP NOB1 USF2 SIX2 CTC-554D6.1 SPATC1L QRICH1 PACSIN1 HOXD4 RHBDD2 RP1-4G17.5 CYB5R3 CNOT3 NUP62 NIPSNAP1
